# TG(15:0/22:4(7Z,10Z,13Z,16Z)/22:5(7Z,10Z,13Z,16Z,19Z))

Organism: Homo sapiens
Source: Harmonizome dataset HMDB Metabolites of Enzymes
Set type: metabolite
Association: protein-metabolite associations by manual literature curation
Measurement: association by literature curation

Genes (34):
APOA1, APOA4, APOA5, APOB, APOC3, APOE, CD36, CEL, CES1, CETP, CPT1A, CPT1B, CPT2, DGAT1, DGAT2, LIPA, LIPC, LIPE, LIPF, LIPG, LPL, MGLL, MOGAT1, MOGAT2, MOGAT3,
MTTP, P4HB, PLB1, PNLIP, PNLIPRP1, PNLIPRP2, PNPLA3, PNPLA4, SLC27A1

Link: http://www.hmdb.ca/metabolites/HMDB43595
